# dUMP biosynthetic process

Organism: Schizosaccharomyces pombe
Source: Gene Ontology annotations
Aspect: biological process
Evidence codes: IBA biological aspect of ancestor; IEA electronic annotation

The chemical reactions and pathways resulting in the formation of dUMP, deoxyuridine monophosphate (2'-deoxyuridine 5'-phosphate).

Genes annotated directly (2):
- dut1 (deoxyuridine 5'-triphosphate nucleotidohydrolase): involved in, IEA; IBA
- dcd1 (deoxycytidylate deaminase): involved in, IBA

Identifier: GO:0006226
Synonyms: dUMP anabolism; dUMP biosynthesis; dUMP formation; dUMP synthesis
Parent terms: is a pyrimidine deoxyribonucleoside monophosphate biosynthetic process; is a pyrimidine deoxyribonucleotide biosynthetic process; is a dUMP metabolic process
